Disease: lipoid nephrosis
Species: Xenopus tropicalis
Database: Alliance of Genome Resources disease annotations
Description: A kidney disease with no or minimal histological glomerular changes on light microscopy and with no immune deposits. It is characterized by lipid accumulation in the epithelial cells of KIDNEY TUBULES and in the URINE. Patients usually show NEPHROTIC SYNDROME indicating the presence of PROTEINURIA with accompanying EDEMA.
Identifier: DOID:10966
Synonyms: Glomerulopathies, Minimal Change; Idiopathic Minimal Change Nephrotic Syndrome; Lipoid Nephroses; Minimal Change Disease; Minimal Change Diseases; Minimal Change Glomerulonephritides
Parent terms: is a nephrotic syndrome; is a nephrosis; is a glomerulonephritis
Evidence codes: IEA electronic annotation

Associated genes (7):
- cdkn1a (cyclin-dependent kinase inhibitor 1A): marker via orthology, IEA based on Cdkn1a (Rno)
- lgals1 (lectin, galactoside-binding, soluble, 1, gene 1): marker via orthology, IEA based on Lgals1 (Rno)
- lgals1.2 (lectin, galactoside-binding, soluble, 1, gene 2): marker via orthology, IEA based on Lgals1 (Rno)
- lgals1.3 (lectin, galactoside-binding, soluble, 1, gene 3): marker via orthology, IEA based on Lgals1 (Rno)
- lgals1.4 (lectin, galactoside-binding, soluble, 1, gene 4): marker via orthology, IEA based on Lgals1 (Rno)
- nr3c1 (nuclear receptor subfamily 3 group C member 1): marker via orthology, IEA based on NR3C1 (Hsa)
- stat6 (signal transducer and activator of transcription 6): implicated via orthology, IEA based on STAT6 (Hsa)
